microRNA set: GO0008271 secondary active sulfate transmembrane transporter activity
Species: Homo sapiens
Database: miEAA, miRWalk GO mature

microRNAs (9):
- hsa-miR-335-5p
- hsa-miR-215-5p
- hsa-miR-124-3p
- hsa-miR-21-5p
- hsa-miR-7-5p
- hsa-miR-10a-5p
- hsa-miR-192-5p
- hsa-miR-324-5p
- hsa-miR-26b-5p
